Gene list: Ulcerative colitis (chronic)
Species: Homo sapiens
Database: Enrichr library PheWeb 2019
Set type: genes mapped to variants associated with a trait
Resource: http://pheweb.sph.umich.edu/

Genes (27):
AC093802.1, ADGRL3, AL162389.1, ANK1, ATP6V1G2-DDX39B, B3GNT5, BPNT2, CACNA1E, CCDC39, CREB5, DDX39B, DIRAS2, DLEU1, EEF1E1, EEF1E1-BLOC1S5, GLCCI1, ICA1, KDM5C, LSAMP, MCF2L2, NFKBIL1, NPS, RBFOX1, SLC16A12, SPAG16,
ST6GALNAC3, ZNF775
